Organism: Caenorhabditis elegans
Source: WormBase phenotype annotations

Genes whose perturbation gives this phenotype (4):
- fer-1 (C2 domain-containing protein;Sperm vesicle fusion protein fer-1): (allele) WBPaper00040819
- fer-6: (allele) WBPaper00001075
- spe-4 (Presenilin spe-4): (allele) WBPaper00001075; (allele) WBPaper00033007
- spe-5 (V-type proton ATPase subunit B 2): (allele) WBPaper00001075

Phenotype: spermatid maturation variant
Animals exhibit variations in the ability of a relatively unspecialized spermatocyte to acquire the properties of a spermatid cell compared to control.
Identifier: WBPhenotype:0000982
Parent terms: is a spermatogenesis variant
